Organism: Caenorhabditis elegans
Source: Gene Ontology annotations
Aspect: biological process
Evidence codes: IBA biological aspect of ancestor; IEA electronic annotation; IGI genetic interaction; IMP mutant phenotype

Genes annotated directly (7):
- brc-1 (Breast cancer type 1 susceptibility protein homolog;RING-type E3 ubiquitin transferase BRCA1): involved in, IGI with dog-1 PMID:18086896; IMP PMID:18086896
- dog-1 (Helicase ATP-binding domain-containing protein): involved in, IGI with brc-1 PMID:18086896; IMP PMID:18086896; IBA
- fcd-2 (FANCD2): involved in, IMP PMID:18086896
- gtf-2H5: involved in, IMP PMID:34824371; IEA
- mrt-1 (5' exonuclease Apollo): involved in, IMP PMID:19779462
- mrt-2 (Cell cycle checkpoint protein RAD1 homolog mrt-2): involved in, IMP PMID:19779462
- xpa-1 (XPA C-terminal domain-containing protein): involved in, IGI with gei-17, nlp-2, nlp-22, ulp-1 PMID:22761594; IGI with polh-1 PMID:22761594; IMP (happens during nematode larval development; happens during germ cell proliferation) PMID:22761594; IEA

Genes annotated directly: involved in, IBA (8):
- rpa-2 (Replication protein A C-terminal domain-containing protein)
- R03H10.7 (Replication protein A OB domain-containing protein)
- rpa-4 (RPA_C domain-containing protein;Replication protein A C-terminal domain-containing protein)
- R03H10.6 (Replication protein A OB domain-containing protein)
- rpa-1 (putative replication factor A 73 kDa subunit)
- nth-1 (Endonuclease III homolog)
- ercc-1 (ERCC1-like central domain-containing protein)
- D1007.8 (Nucleic acid-binding, OB-fold protein)

Genes annotated directly: involved in, IEA (4):
mnat-1, rad-23, ubql-1, xpb-1

Genes annotated directly: involved in, IEA; IBA (6):
- gtf-2H1 (BSD domain-containing protein)
- gtf-2H2C (General transcription factor IIH subunit 2)
- gtf-2H3 (General transcription factor IIH subunit 3)
- gtf-2H4 (General transcription factor IIH subunit 4)
- xpc-1
- xpd-1

Further genes annotated to more specific terms (10):
- csa-1 (WD_REPEATS_REGION domain-containing protein)
- csb-1
- F53H4.6
- lig-4 (DNA ligase IV)
- pold-1 (DNA polymerase delta catalytic subunit)
- pole-1 (DNA polymerase epsilon catalytic subunit)
- R04F11.3 (DNA polymerase delta subunit 3)
- rpb-9 (DNA-directed RNA polymerase II subunit rpb-9)
- uvs-1 (UV-stimulated scaffold protein A homolog)
- xpf-1

GO term: nucleotide-excision repair
A DNA repair process in which a small region of the strand surrounding the damage is removed from the DNA helix as an oligonucleotide. The small gap left in the DNA helix is filled in by the sequential action of DNA polymerase and DNA ligase. Nucleotide excision repair recognizes a wide range of substrates, including damage caused by UV irradiation (pyrimidine dimers and 6-4 photoproducts) and chemicals (intrastrand cross-links and bulky adducts).
Identifier: GO:0006289
Synonyms: NER; pyrimidine-dimer repair, DNA damage excision
Parent terms: is a DNA repair
Child terms with annotated genes: nucleotide-excision repair, DNA damage recognition (1); transcription-coupled nucleotide-excision repair (5); nucleotide-excision repair, preincision complex assembly (1); nucleotide-excision repair, DNA gap filling (4); nucleotide-excision repair involved in interstrand cross-link repair (2)
